# cysteine-type deubiquitinase activity

Organism: Macaca mulatta
Source: Gene Ontology annotations
Aspect: molecular function
Evidence codes: IBA biological aspect of ancestor; IEA electronic annotation

An thiol-dependent isopeptidase activity that cleaves ubiquitin from a target protein to which it is conjugated.

Genes annotated directly (2):
- TANK (TRAF family member associated NFKB activator): contributes to, IEA
- ZC3H12A (zinc finger CCCH-type containing 12A): contributes to, IEA

Genes annotated directly: enables, IEA; IBA (45):
- ATXN3 (ataxin 3)
- BAP1 (BRCA1 associated deubiquitinase 1)
- CYLD (CYLD lysine 63 deubiquitinase)
- JOSD2 (Josephin domain containing 2)
- OTUD3 (OTU deubiquitinase 3)
- OTUD6B (OTU deubiquitinase 6B)
- OTUD7A (OTU deubiquitinase 7A)
- TNFAIP3 (TNF alpha induced protein 3)
- UCHL3 (ubiquitin C-terminal hydrolase L3)
- UCHL5 (ubiquitin C-terminal hydrolase L5)
- USP1 (ubiquitin specific peptidase 1)
- USP10 (ubiquitin specific peptidase 10)
- USP11 (ubiquitin specific peptidase 11)
- USP12 (ubiquitin specific peptidase 12)
- USP13 (ubiquitin specific peptidase 13)
- USP15 (ubiquitin specific peptidase 15)
- USP16 (ubiquitin specific peptidase 16)
- USP18 (ubiquitin specific peptidase 18)
- USP19 (ubiquitin specific peptidase 19)
- USP2 (ubiquitin specific peptidase 2)
- USP20 (ubiquitin specific peptidase 20)
- USP22 (ubiquitin specific peptidase 22)
- USP24 (ubiquitin specific peptidase 24)
- USP25 (ubiquitin specific peptidase 25)
- USP27X (ubiquitin specific peptidase 27 X-linked)
- USP28 (ubiquitin specific peptidase 28)
- USP3 (ubiquitin specific peptidase 3)
- USP32 (ubiquitin specific peptidase 32)
- USP33 (ubiquitin specific peptidase 33)
- USP34 (ubiquitin specific peptidase 34)
- USP37 (ubiquitin specific peptidase 37)
- USP38 (ubiquitin specific peptidase 38)
- USP4 (ubiquitin specific peptidase 4)
- USP40 (ubiquitin specific peptidase 40)
- USP42 (ubiquitin specific peptidase 42)
- USP43 (ubiquitin specific peptidase 43)
- USP47 (ubiquitin specific peptidase 47)
- USP48 (ubiquitin specific peptidase 48)
- USP49 (ubiquitin specific peptidase 49)
- USP5 (ubiquitin specific peptidase 5)
- USP7 (ubiquitin specific peptidase 7)
- USP8 (ubiquitin specific peptidase 8)
- USP9X (ubiquitin specific peptidase 9 X-linked)
- USP9Y (ubiquitin specific peptidase 9 Y-linked)
- VCPIP1 (valosin containing protein interacting protein 1)

Genes annotated directly: enables, IBA; IEA (24):
OTUD1, USP36, USP45, OTUD5, LOC106996741, USP51, UCHL1, LOC114675428, USP50, USP14, A0A5F8ALB9, USP31, USP29, USP26, OTUD6A, YOD1, ZRANB1, USP44, JOSD1, USP35, OTUD4, OTULIN, USP21, OTUD7B

Genes annotated directly: enables, IEA (17):
EIF3F, BRCC3, SENP3, USP54, USP53, MINDY4B, OTUB1, USP46, ZUP1, MINDY2, MINDY3, OTUB2, USP30, MINDY1, MINDY4, USP39, DESI2

Identifier: GO:0004843
Synonyms: thiol-dependent deubiquitinase; thiol-dependent ubiquitin-specific protease activity; thiol-dependent ubiquitinyl hydrolase activity
Parent terms: is a cysteine-type peptidase activity; is a deubiquitinase activity
